Organism: Mus musculus
Source: Gene Ontology annotations
Aspect: molecular function
Evidence codes: IBA biological aspect of ancestor; IDA direct assay; IEA electronic annotation; IMP mutant phenotype; ISO sequence orthology; ISS sequence or structural similarity

Genes annotated directly (9):
- Krt10 (keratin 10): enables, IBA; ISO
- Krt2 (keratin 2): enables, IMP (occurs in keratinocyte; occurs in epidermis suprabasal layer) PMID:24751727; IBA; IEA; ISO
- Krt1 (keratin 1): enables, IBA; IEA; ISO
- Tuft1 (tuftelin 1): enables, ISS; ISO
- Flg (filaggrin): enables, IDA PMID:6170061
- Loricrin (loricrin cornified envelope precursor protein): enables, IDA PMID:11038185; IDA PMID:2190691; ISO
- Krt36 (keratin 36): enables, IDA PMID:1385239; IBA
- Pnpla1 (patatin-like phospholipase domain containing 1): enables, IMP PMID:27751867; IMP PMID:28248300; IEA
- Krt84 (keratin 84): enables, IDA PMID:1385239; IBA

Genes annotated directly: enables, IBA (46):
Gm5478, Krt12, Krt13, Krt14, Krt15, Krt16, Krt17, Krt19, Krt20, Krt23, Krt24, Krt25, Krt26, Krt27, Krt28, Krt31, Krt32, Krt33a, Krt33b, Krt34, Krt35, Krt39, Krt4, Krt40, Krt42,
Krt5, Krt6a, Krt6b, Krt7, Krt71, Krt72, Krt73, Krt75, Krt76, Krt77, Krt78, Krt79, Krt80, Krt81, Krt82, Krt83, Krt85, Krt86, Krt87, Krt9, Krt90

Genes annotated directly: enables, ISO (4):
- Sprr2i (small proline-rich protein 2I)
- Sprr2d (small proline-rich protein 2D)
- Sprr2e (small proline-rich protein 2E)
- Sprr1a (small proline-rich protein 1A)

GO term: structural constituent of skin epidermis
The action of a molecule that contributes to the structural integrity of an epidermal cutaneous structure.
Identifier: GO:0030280
Parent terms: is a structural molecule activity
